Organism: Homo sapiens
Source: miEAA, NPInter mature

microRNAs (3):
hsa-miR-485-3p, hsa-miR-6884-5p, hsa-miR-3144-5p

microRNA set: RANGRF
